GO term: cyclic nucleotide-activated monoatomic ion channel activity
Species: Xenopus tropicalis
Database: Gene Ontology annotations
Description: Enables the transmembrane transfer of an ion by a channel that opens when a cyclic nucleotide has been bound by the channel complex or one of its constituent parts.
Identifier: GO:0043855
Synonyms: cyclic nucleotide activated ion channel activity; cyclic nucleotide gated ion channel activity; cyclic nucleotide-gated monoatomic ion channel activity
Parent terms: is a ligand-gated monoatomic ion channel activity
Child terms with annotated genes: intracellularly cyclic nucleotide-activated monoatomic cation channel activity (6)
Aspect: molecular function
Evidence codes: IEA electronic annotation

Genes annotated directly (2):
- cngb1 (cyclic nucleotide gated channel beta 1): enables, IEA
- cngb3 (cyclic nucleotide gated channel beta 3): enables, IEA

Further genes annotated to more specific terms (4):
cnga2, cnga1, cnga4, cnga3
